Organism: Mus musculus
Source: DIANA-TarBase v9

Targets supported by HITS-CLIP (4):
- Angel2 (angel homolog 2)
- Ckap4 (cytoskeleton-associated protein 4)
- Ecpas (Ecm29 proteasome adaptor and scaffold)
- Zfp599 (zinc finger protein 599)

microRNA: mmu-miR-7089-5p
